Organism: Drosophila melanogaster
Source: Alliance of Genome Resources disease annotations
Evidence codes: IEA electronic annotation

Associated genes (1):
- CG8197 (uncharacterized protein): implicated via orthology, IEA based on NLRP3 (Hsa)

Disease: Muckle-Wells syndrome
A syndrome characterized by episodic skin rash, arthralgias, and fever associated with late-onset sensorineural deafness and renal amyloidosis that has material basis in heterozygous mutation in the NLRP3 gene on chromosome 1q44.
Identifier: DOID:0050854
Synonyms: CAPS2; cryopyrin-associated periodic syndrome 2; FAMILIAL AMYLOID NEPHROPATHY WITH URTICARIA AND DEAFNESS; MWS; neutrophilic urticaria; UDA syndrome
Parent terms: is a autosomal dominant disease; is a urticaria; is a Cryopyrin-Associated Periodic Syndromes; is a Deafness; is a amyloidosis
